GO term: corrinoid adenosyltransferase activity
Species: Homo sapiens
Database: Gene Ontology annotations
Description: Catalysis of the reaction: 2 ATP + 2 corrinoid + reduced [electron-transfer flavoprotein] = 2 adenosylcorrinoid + 3 H+ + oxidized [electron-transfer flavoprotein] + 2 triphosphate. The corrinoid can be cob(II)yrinate a,c diamide, cob(II)inamide or cob(II)alamin.
Identifier: GO:0008817
Parent terms: is a transferase activity, transferring alkyl or aryl (other than methyl) groups
Aspect: molecular function
Evidence codes: EXP inferred from experiment; IBA biological aspect of ancestor; IDA direct assay; IEA electronic annotation; TAS traceable author statement

Genes annotated directly (1):
- MMAB (metabolism of cobalamin associated B): enables, IDA PMID:12514191; EXP PMID:15913339; EXP PMID:30282455; EXP PMID:33797888; 3 more
